GO term: UTP binding
Species: Macaca mulatta
Database: Gene Ontology annotations
Description: Binding to UTP, uridine 5'-triphosphate.
Identifier: GO:0002134
Parent terms: is a pyrimidine ribonucleotide binding; is a anion binding
Aspect: molecular function
Evidence codes: IEA electronic annotation

Genes annotated directly (1):
- MTPAP (mitochondrial poly(A) polymerase): enables, IEA
